DNA ligase IV complex
Mus musculus, Gene Ontology annotations

A eukaryotically conserved protein complex that contains DNA ligase IV and is involved in DNA repair by non-homologous end joining; in addition to the ligase, the complex also contains XRCC4 or a homolog, e.g. Saccharomyces Lif1p.

Identifier: GO:0032807
Synonyms: DNA ligase IV-XRCC4 complex
Parent terms: is a nonhomologous end joining complex; is a nuclear protein-containing complex
Aspect: cellular component
Evidence codes: IBA biological aspect of ancestor; IEA electronic annotation; ISO sequence orthology

Genes annotated directly (3):
- Lig4 (ligase IV, DNA, ATP-dependent): part of, IBA; IEA; ISO
- Nhej1 (non-homologous end joining factor 1): part of, IBA
- Xrcc4 (X-ray repair complementing 4): part of, IBA; ISO
